LST1 (Homo sapiens): relations recorded in MSigDB transcription factor motif sets

LST1 has its expression controlled by ELF2; ETS2; ZEB1.